Gene set: PELVIC ORGAN PROLAPSE (MODERATE/SEVERE)
Species: Homo sapiens
Database: Enrichr library GWAS Catalog 2025
Set type: genes mapped to variants associated with a trait
Resource: https://www.ebi.ac.uk/gwas

Genes (34):
ABCC1, SOX5, HOXD3, KLHDC7A, DISC1, RNF7, SGK1, HOXD4, CHRNB3, MORC1, MYH11, EFEMP1, FOXP2, THAP1, RTL1, PTPRD, DOLPP1, GYPC, GFRA2, PGBD5, SHC3, CEP20, CDH9, CRAT, ANXA13,
GUCA1C, TRIM51, ASCL4, STAU2, LYPLA1, CPE, BIN1, CALHM4, CHRNA6
